# ZAMPANOLIDE

Organism: Homo sapiens
Source: DGIdb

Targets (16):
- TUBA1A (tubulin alpha 1a): DTC
- TUBA1B (tubulin alpha 1b): DTC
- TUBA1C (tubulin alpha 1c): DTC
- TUBA3C (tubulin alpha 3c): DTC
- TUBA3D (tubulin alpha 3d): DTC
- TUBA3E (tubulin alpha 3e): DTC
- TUBA4A (tubulin alpha 4a): DTC
- TUBB (tubulin beta class I): DTC
- TUBB1 (tubulin beta 1 class VI): DTC
- TUBB2A (tubulin beta 2A class IIa): DTC
- TUBB2B (tubulin beta 2B class IIb): DTC
- TUBB3 (tubulin beta 3 class III): DTC
- TUBB4A (tubulin beta 4A class IVa): DTC
- TUBB4B (tubulin beta 4B class IVb): DTC
- TUBB6 (tubulin beta 6 class V): DTC
- TUBB8 (tubulin beta 8 class VIII): DTC
